GO term: positive regulation of ubiquitin-protein transferase activity
Species: Mus musculus
Database: Gene Ontology annotations
Description: Any process that activates, maintains or increases the rate of ubiquitin transferase activity.
Identifier: GO:0051443
Synonyms: positive regulation of ubiquitin transferase activity; up-regulation of ubiquitin transferase activity; upregulation of ubiquitin transferase activity
Parent terms: is a positive regulation of protein ubiquitination; is a positive regulation of catalytic activity; is a regulation of ubiquitin-protein transferase activity
Child terms with annotated genes: positive regulation of ubiquitin protein ligase activity (5)
Aspect: biological process
Evidence codes: ISO sequence orthology; ISS sequence or structural similarity

Genes annotated directly (4):
- Rps2 (ribosomal protein S2): involved in, ISO
- Arrdc3 (arrestin domain containing 3): acts upstream of or within, ISO
- Arrdc4 (arrestin domain containing 4): acts upstream of or within, ISO
- Bmi1 (Bmi1 proto-oncogene, polycomb ring finger): involved in, ISS

Further genes annotated to more specific terms (5):
Cdc14b Cdc20 Fzr1 Mastl Ube2s
